# hsa-miR-30a-5p (part 1 of 3)

Organism: Homo sapiens
Source: DIANA-TarBase v9

Targets supported by CLASH, HITS-CLIP, PAR-CLIP (3):
- TOMM5 (translocase of outer mitochondrial membrane 5)
- EEF2 (eukaryotic translation elongation factor 2)
- TPI1 (triosephosphate isomerase 1)

Targets supported by CLASH, HITS-CLIP, PAR-CLIP, qCLASH (1):
TRIM28

Targets supported by Chimeric fragments (3):
GAS1, GET1, MYSM1

Targets supported by Chimeric fragments, HITS-CLIP (5):
SSR3, COG2, MAP3K21, ZC3H4, RRAGD

Targets supported by Chimeric fragments, HITS-CLIP, PAR-CLIP (12):
- STAC (SH3 and cysteine rich domain)
- PON2 (paraoxonase 2)
- PAFAH1B1 (platelet activating factor acetylhydrolase 1b regulatory subunit 1)
- ADO (2-aminoethanethiol dioxygenase)
- CHD7 (chromodomain helicase DNA binding protein 7)
- DDX5 (DEAD-box helicase 5)
- KPNA6 (karyopherin subunit alpha 6)
- PHF13 (PHD finger protein 13)
- KLHL15 (kelch like family member 15)
- MTMR6 (myotubularin related protein 6)
- SIKE1 (suppressor of IKBKE 1)
- FOXN2 (forkhead box N2)

Targets supported by Chimeric fragments, HITS-CLIP, PAR-CLIP, qCLASH (2):
KBTBD6, KLF10

Targets supported by Chimeric fragments, Microarrays (1):
B3GNT5

Targets supported by Chimeric fragments, PAR-CLIP (3):
AHR OTUD4 STK35

Targets supported by HITS-CLIP (3743):
AAAS, AAGAB, AASDH, AASS, ABAT, ABCA1, ABCA8, ABCB1, ABCB6, ABCB7, ABCC2, ABCC3, ABCC9, ABCD2, ABCE1, ABCG2, ABHD13, ABHD16A, ABHD18, ABHD6, ABI1, ABI2, ABI3BP, ABLIM1, ABLIM3,
ABR, AC009403.2, ACADSB, ACAT2, ACBD3, ACBD5, ACER3, ACOT9, ACOX3, ACP6, ACSL1, ACSL5, ACSL6, ACTC1, ACTR10, ACTR3, ACTR3B, ACTR8, ACVR1C, ACVR2A, ADAM11, ADAM17, ADAM23, ADAM33, ADAMTS1,
ADAMTS12, ADAMTS9, ADAMTSL2, ADAR, ADARB1, ADAT1, ADCY2, ADCY3, ADCY5, ADCY8, ADCY9, ADCYAP1, ADCYAP1R1, ADD1, ADGRA2, ADGRA3, ADGRB2, ADGRB3, ADGRD1, ADGRE2, ADGRF5, ADGRL2, ADGRL3, ADGRL4, ADGRV1,
ADIPOR2, ADK, ADNP2, ADORA2B, ADRA1D, ADRA2C, ADSL, ADSS2, AFAP1, AFAP1L2, AFF2, AFF3, AFG2A, AFM, AFP, AFTPH, AGAP1, AGBL2, AGBL4, AGGF1, AGL, AGO1, AGO3, AGO4, AGPS,
AGT, AGTPBP1, AHCTF1, AHCYL1, AHI1, AHSA1, AIFM3, AJAP1, AK5, AKAP13, AKAP6, AKAP9, AKIP1, AKR1A1, AKR1C2, AKTIP, ALAD, ALB, ALCAM, ALDH18A1, ALDH1B1, ALDH1L1, ALDH1L2, ALDH3A2, ALDH5A1,
ALDOA, ALDOB, ALG10B, ALG12, ALG13, ALG14, ALG5, ALG8, ALK, ALKBH1, ALMS1, ALPK3, AMER2, AMFR, AMOT, AMPH, AMZ2, ANAPC16, ANGPT1, ANGPT2, ANK2, ANK3, ANKFY1, ANKH, ANKHD1-EIF4EBP3,
ANKLE2, ANKMY2, ANKRD13A, ANKRD36C, ANKRD40, ANKRD44, ANKS1A, ANO10, ANO3, ANO4, AOPEP, AP1AR, AP2A2, AP3B1, AP3D1, AP3M1, AP3S2, AP4E1, AP5B1, AP5M1, APAF1, APBA1, APBB1, APBB2, APC,
APCDD1, APEX2, APH1B, APMAP, APOB, APOH, APOL2, APOLD1, APOO, APOOL, APPL1, APPL2, AQP1, AQP4, AQR, ARAP2, ARAP3, ARF3, ARF4, ARFGAP2, ARFGEF2, ARFGEF3, ARGLU1, ARHGAP1, ARHGAP10,
ARHGAP11A, ARHGAP11A-SCG5, ARHGAP17, ARHGAP18, ARHGAP19, ARHGAP19-SLIT1, ARHGAP20, ARHGAP21, ARHGAP23, ARHGAP26, ARHGAP31, ARHGAP32, ARHGAP35, ARHGAP42, ARHGEF10, ARHGEF12, ARHGEF17, ARHGEF18, ARHGEF28, ARHGEF3, ARHGEF40, ARHGEF6, ARHGEF7, ARID2, ARID3A,
ARID3B, ARIH1, ARIH2, ARL1, ARL17B, ARL2BP, ARL6, ARL6IP6, ARMC1, ARMC8, ARMCX1, ARMCX3, ARMCX6, ARMH3, ARNT, ARNT2, ARPC4, ARPC5L, ARPIN-AP3S2, ARPP21, ARRDC4, ARSK, ARVCF, ASAP1, ASAP2,
ASB1, ASB2, ASB3, ASB4, ASIC1, ASPM, ASXL1, ASXL3, ATAD2, ATAD2B, ATAD3A, ATAD3C, ATAT1, ATCAY, ATE1, ATF1, ATF2, ATF7-NPFF, ATF7IP, ATG10, ATG13, ATG2B, ATG4B, ATG4C, ATG7,
ATIC, ATL1, ATM, ATMIN, ATP10A, ATP11B, ATP2B2, ATP2C1, ATP5F1A, ATP5MF-PTCD1, ATP5PD, ATP6V1E1, ATP6V1G1, ATP6V1G2-DDX39B, ATP6V1H, ATP7A, ATP8B1, ATP8B4, ATP9A, ATP9B, ATR, ATRN, ATRNL1, ATXN2L, ATXN7L3,
AUP1, AURKA, AXIN2, AXL, AZI2, B3GALNT1, B3GALNT2, B3GALT2, B4GALNT4, B4GALT4, BAALC, BACE1, BACH2, BAG2, BAG3, BAHD1, BANP, BAZ1A, BBS10, BBS5, BBS7, BCAR1, BCAS3, BCAT1, BCKDHB,
BCL11A, BCL2L13, BCL2L15, BCL2L2, BCL9L, BCORL1, BDKRB2, BDNF, BDP1, BECN1, BEND3, BEX1, BEX3, BFAR, BHLHE40, BHLHE41, BICC1, BICD1, BICDL1, BICRAL, BID, BIRC2, BLOC1S1, BLOC1S5-TXNDC5, BMAL2,
BMP1, BMP6, BMPER, BMPR1B, BMPR2, BNC1, BNIP3, BORA, BORCS5, BRAF, BRAP, BRD3, BRD7, BRINP1, BRINP2, BRIP1, BRPF3, BRSK2, BSN, BTBD3, BTBD6, BTBD8, BTBD9, BTC, BTD,
BTG1, BTRC, BUB1, BUB1B, BZW1, C11orf24, C11orf68, C11orf87, C14orf119, C15orf61, C18orf54, C1orf115, C1QL3, C1QTNF4, C1S, C2CD4C, C2orf80, C3, C3AR1, C3orf70, C3orf80, C4orf46, C6orf62, C7orf25, C8orf88,
C9orf40, CA10, CA2, CA8, CAAP1, CAB39L, CABIN1, CABYR, CACNA1B, CACNA1E, CACNB1, CACNG2, CACNG3, CACNG4, CACNG7, CACUL1, CADM2, CADM4, CADPS, CADPS2, CALB2, CALCRL, CALD1, CAMK1D, CAMK1G,
CAMK2A, CAMK2G, CAMK4, CAMKMT, CAMKV, CAMSAP1, CAMSAP2, CAMTA1, CAP2, CAPN1, CAPN5, CAPN7, CAPRIN2, CARHSP1, CASC3, CASD1, CASK, CASP10, CASP4, CASP6, CASTOR1, CASTOR2, CASZ1, CAV1, CBFA2T3,
CBLN1, CBLN4, CBR4, CBY1, CC2D1B, CCAR1, CCDC117, CCDC127, CCDC146, CCDC152, CCDC171, CCDC186, CCDC25, CCDC68, CCDC80, CCDC85A, CCDC88A, CCDC90B, CCDC93, CCNA2, CCNG1, CCNL2, CCNT1, CCNYL1, CCR9,
CCT4, CCT5, CCT8, CCZ1, CD24, CD274, CD276, CD2BP2, CD36, CD59, CD63, CD81, CD99L2, CDC14A, CDC16, CDC23, CDC25B, CDC42BPA, CDC42BPB, CDC6, CDC7, CDCA2, CDH1, CDH10, CDH11,
CDH12, CDH13, CDH18, CDH20, CDK15, CDK19, CDK5R1, CDK5RAP1, CDK7, CDKL2, CDKN1C, CDON, CDYL, CDYL2, CEBPA, CEBPD, CEBPG, CEBPZ, CELF2, CELF4, CELSR1, CELSR2, CEMIP, CENATAC, CENPC,
CENPI, CENPO, CENPQ, CEP128, CEP135, CEP170, CEP19, CEP250, CEP290, CEP41, CEP44, CEP57L1, CEP70, CEP76, CEP78, CEP85, CEP97, CEPT1, CERT1, CFAP20, CFAP298, CFAP418, CFAP91, CFDP1, CFH,
CFLAR, CGN, CGRRF1, CH25H, CHAF1B, CHCHD7, CHD2, CHD5, CHD8, CHGB, CHIC2, CHL1, CHM, CHML, CHMP3, CHMP5, CHMP7, CHN1, CHRNB1, CHST1, CHST10, CHST14, CHSY1, CHTF18, CHTOP,
CIAO1, CIP2A, CISD2, CISD3, CIT, CIZ1, CKMT2, CKS1B, CLASP1, CLASP2, CLCN4, CLCN5, CLEC2D, CLIC4, CLINT1, CLIP1, CLIP3, CLK1, CLPB, CLSTN2, CLSTN3, CLTCL1, CLVS1, CLVS2, CMC4,
CMIP, CMTM3, CMTM6, CMTR1, CMTR2, CMYA5, CNBP, CNIH4, CNKSR2, CNNM2, CNNM3, CNOT10, CNOT11, CNOT6L, CNOT7, CNR1, CNRIP1, CNST, CNTN1, CNTN2, CNTN4, CNTNAP1, CNTNAP2, CNTNAP4, CNTNAP5,
COG1, COG4, COL11A1, COL12A1, COL13A1, COL14A1, COL19A1, COL25A1, COL27A1, COL4A1, COL5A1, COL5A2, COL6A3, COL8A1, COL9A3, COMMD10, COMMD3-BMI1, COP1, COPB2, COPE, COPG2, COPS2, COPS6, CORO2B, COTL1,
COX10, COX15, CP, CPB1, CPD, CPEB1, CPEB3, CPLANE1, CPLX1, CPLX2, CPQ, CPS1, CPSF2, CPSF7, CRABP1, CRACD, CRBN, CREB1, CREB3L2, CREBBP, CREBRF, CREG1, CREG2, CRELD1, CREM,
CRIM1, CRISPLD1, CRISPLD2, CRLF3, CRNKL1, CRTC1, CRY1, CRY2, CRYBG3, CRYL1, CSDE1, CSGALNACT1, CSGALNACT2, CSK, CSMD1, CSMD3, CSNK1E, CSNK2B, CSRNP3, CSTF2T, CTBP2, CTCF, CTDP1, CTDSPL, CTHRC1,
CTIF, CTNNA2, CTNNA3, CTNNAL1, CTNNBIP1, CTNND2, CTPS2, CTR9, CTSA, CTSB, CTSS, CTTN, CTTNBP2, CUL1, CUL3, CUL4A, CUL5, CUL7, CUX2, CWF19L1, CXCR4, CXXC4, CYB5R4, CYBB, CYBRD1,
CYFIP1, CYFIP2, CYP2R1, CYP2U1, CYP51A1, CYP7B1, CYRIA, CYRIB, CYYR1, DAAM1, DAB2IP, DACH1, DAGLA, DAGLB, DAPK1, DBI, DBN1, DBR1, DBT, DCAF1, DCAF10, DCAF16, DCAF17, DCAF4, DCAF4L1,
DCAF6, DCLRE1A, DCLRE1B, DCP1A, DCTN2, DCTN3, DCTN5, DCUN1D4, DCX, DDB1, DDHD2, DDR2, DDX1, DDX23, DDX31, DDX42, DDX46, DDX47, DDX52, DDX56, DEF8, DELE1, DENND2B, DENND2C, DENND4A,
DENND4C, DENND5A, DENND5B, DENND6A, DEPDC1B, DERA, DERL2, DESI1, DET1, DGKB, DGKG, DGKH, DGKZ, DHPS, DHTKD1, DHX16, DHX30, DHX35, DIABLO, DIAPH2, DIAPH3, DIP2A, DIP2B, DIRAS2, DIS3L,
DIS3L2, DISP1, DIXDC1, DKK3, DLC1, DLG1, DLG2, DLG5, DLGAP1, DLGAP2, DLGAP4, DLX2, DMAC2L, DMD, DMTN, DNA2, DNAAF9, DNAH6, DNAH7, DNAJA3, DNAJB11, DNAJC15, DNAJC18, DNAJC21, DNAJC24,
DNAJC25-GNG10, DNAJC5, DNAJC6, DNASE1L1, DNER, DNM1L, DNMBP, DNMT3A, DNMT3B, DOCK10, DOCK11, DOCK4, DOCK5, DOK5, DOK6, DOLK, DOLPP1, DOP1A, DOP1B, DPF1, DPM1, DPP10, DPP3, DPP6, DPY19L2,
DPY19L3, DPY19L4, DPYD, DPYSL2, DPYSL3, DPYSL5, DRG2, DSCAM, DSCC1, DTL, DTX3L, DUOXA1, DUS4L, DUS4L-BCAP29, DUSP10, DUSP3, DUSP6, DUSP8, DUT, DYNC1I1, DYNC1I2, DYNC2H1, DYNC2I1, DYNC2LI1, DYSF,
DZANK1, DZIP1, DZIP3, E2F3, E2F6, E2F8, EBAG9, EBF2, EBF3, EBF4, ECD, ECHDC1, ECPAS, ECT2, EDNRA, EDNRB, EDRF1, EEF1AKMT3, EEF2K, EEIG1, EFEMP1, EFHC2, EFHD2, EFNA5, EFNB2,
EFNB3, EFR3B, EFTUD2, EGLN1, EGLN2, EGR1, EGR3, EHD3, EHF, EHMT1, EID1, EID2, EIF1AY, EIF1B, EIF2AK3, EIF2AK4, EIF2S1, EIF3A, EIF3D, EIF3E, EIF3J, EIF3L, EIF4B, EIF4EBP2, EIF5,
ELAC2, ELAVL1, ELFN1, ELL, ELL2, ELMO1, ELMOD1, ELOA, ELOVL2, ELOVL4, ELOVL6, ELOVL7, ELP1, ELP3, ELP4, EMC1, EME2, EMG1, EML1, EML3, EML6, EMP1, ENAH, ENDOD1, ENOPH1,
ENOX2, ENPP1, ENPP2, ENSG00000124593, ENSG00000203546, ENSG00000248751, ENSG00000255330, ENSG00000255508, ENSG00000255872, ENSG00000256206, ENSG00000256500, ENSG00000256646, ENSG00000256861, ENSG00000257390, ENSG00000258677, ENSG00000258830, ENSG00000260007, ENSG00000260170, ENSG00000260836, ENSG00000262526, ENSG00000263020, ENSG00000264058, ENSG00000265303, ENSG00000266086, ENSG00000266302,
ENSG00000266728, ENSG00000267120, ENSG00000267168, ENSG00000268107, ENSG00000268173, ENSG00000268193, ENSG00000268643, ENSG00000269307, ENSG00000270149, ENSG00000271741, ENSG00000272162, ENSG00000272442, ENSG00000272617, ENSG00000272772, ENSG00000272897, ENSG00000273025, ENSG00000273217, ENSG00000281938, ENSG00000282218, ENSG00000282278, ENSG00000283189, ENSG00000283228, ENSG00000283761, ENSG00000283782, ENSG00000284057,
ENSG00000284431, ENSG00000284461, ENSG00000284773, ENSG00000284776, ENSG00000284820, ENSG00000285130, ENSG00000285330, ENSG00000285404, ENSG00000285542, ENSG00000285585, ENSG00000285589, ENSG00000285816, ENSG00000285827, ENSG00000285897, ENSG00000285901, ENSG00000285932, ENSG00000285943, ENSG00000285953, ENSG00000285991, ENSG00000286001, ENSG00000286098, ENSG00000286132, ENSG00000287694, ENSG00000287856, ENSG00000288000,
ENSG00000288258, ENSG00000288550, ENSG00000288564, ENSG00000288591, ENSG00000288637, ENSG00000288674, ENSG00000288699, ENSG00000288725, ENSG00000288841, ENSG00000288894, ENSG00000288914, ENSG00000289027, ENSG00000289360, ENSG00000289685, ENSG00000289695, ENSG00000289697, ENSG00000290146, ENSG00000290149, ENSG00000291315, ENTPD2, ENTPD5, ENTPD7, ENY2, EPAS1, EPB41,
EPB41L2, EPB41L3, EPB41L5, EPC1, EPC2, EPCAM, EPDR1, EPHA6, EPHA7, EPHB1, EPHB2, EPHB6, EPN2, EPOP, EPS15, ERAP1, ERBB4, ERBIN, ERC1, ERC2, ERCC6, ERCC8, EREG, ERG, ERGIC1,
ERLIN2, ERMN, ERMP1, ERP44, ESAM, ESCO1, ESF1, ESPN, ESR1, ESRRG, ESYT1, ESYT2, ETFDH, ETS1, ETS2, ETV1, ETV6, EVA1C, EVI5, EWSR1, EXD2, EXOC2, EXOC6, EXOC6B, EXOSC8,
EXTL3, EYA3, EZR, F2R, F5, FA2H, FAAP100, FABP7, FAF1, FAIM2, FAM111A, FAM111B, FAM114A1, FAM117B, FAM120B, FAM120C, FAM124A, FAM133B, FAM135A, FAM13B, FAM13C, FAM149B1, FAM168B, FAM169A, FAM171A1,
FAM171B, FAM199X, FAM204A, FAM20B, FAM219A, FAM229B, FAM234B, FAM241A, FAM8A1, FANCF, FANCI, FAR1, FARP1, FARSB, FASTKD1, FASTKD2, FASTKD3, FAT3, FAT4, FAXC, FBH1, FBL, FBLL1, FBN2, FBRSL1,
FBXL13, FBXL14, FBXL16, FBXL17, FBXL4, FBXL5, FBXO16, FBXO22, FBXO25, FBXO3, FBXO30, FBXO32, FBXO33, FBXO38, FBXO8, FBXW11, FCF1, FCHO2, FCMR, FCRLB, FDFT1, FEM1A, FEM1C, FERMT2, FGF1,
FGF12, FGF13, FGF14, FGL2, FH, FHIP1A, FHOD3, FIG4, FIGNL2, FIP1L1, FKBP14, FKBP9, FKTN, FLOT1, FLRT2, FLYWCH1, FMN1, FMN2, FMNL2, FMO2, FMR1, FNBP1, FNDC1, FOCAD, FOS,
FOXD1, FOXG1, FOXK2, FOXN3, FOXO1, FOXO3, FOXO3B, FOXP4, FOXRED2, FPR1, FRA10AC1, FRAS1, FRAT2, FREM2, FRK, FRMD5, FRMD6, FRRS1, FRRS1L, FRY, FSD1L, FSTL5, FTCDNL1, FTH1, FUBP3,
FUCA1, FUNDC1, FUT9, FYRD1, FZD1, FZD4, FZD8, FZD9, G3BP2, G6PC2, GAB1, GABARAP, GABARAPL1, GABBR1, GABBR2, GABPA, GABPB2, GABRA1, GABRA2, GABRA4, GABRA5, GABRB1, GABRB2, GABRB3, GABRD,
GABRG1, GABRG2, GAD1, GAD2, GALC, GALNT11, GALNT12, GALNT13, GALNT17, GALNT3, GALNT4, GALNT5, GAPVD1, GAR1, GARNL3, GARRE1, GART, GAS2L1, GAS2L3, GAS7, GASK1B, GATA3, GATA4, GATAD2A, GBA1,
GBA2, GBE1, GCGR, GCN1, GCOM1, GDE1, GDF11, GDPD1, GEMIN5, GFOD1, GFRA1, GGA2, GGACT, GID4, GID8, GIGYF2, GIMAP4, GINM1, GINS2, GIT2, GJB6, GK, GK5, GLB1, GLI2,
GLI3, GLMN, GLRA3, GLRB, GLT1D1, GLUD1, GLYR1, GMCL1, GMPR, GNA12, GNAI1, GNAL, GNAO1, GNAQ, GNAS, GNAZ, GNB4, GNG10, GNPTAB, GOLGA3, GOLIM4, GOLPH3L, GOLT1B, GOPC, GORASP2,
GOT2, GPAT4, GPATCH2L, GPATCH8, GPBP1, GPBP1L1, GPC4, GPC6, GPD1L, GPHN, GPI, GPM6A, GPM6B, GPNMB, GPR12, GPR137B, GPR137C, GPR139, GPR150, GPR155, GPR158, GPR161, GPR176, GPR180, GPR27,
GPR34, GPR37, GPR37L1, GPR85, GPRASP1, GPRASP2, GPRIN1, GPRIN3, GPSM1, GPT2, GPX3, GRAMD1B, GRAMD2A, GRAMD2B, GRB10, GREB1, GREB1L, GRHL1, GRIA1, GRIA3, GRIA4, GRID1, GRIN2A, GRIN2B, GRIN2D,
GRK5, GRM3, GRM5, GRN, GSAP, GSK3A, GSK3B, GSR, GSS, GSTCD, GTF2IRD1, GTF3A, GTF3C3, GTPBP10, GUCD1, GUCY1A2, GUCY1B1, GUF1, GULP1, GYG1, H1-0, H2AC17, H2BC3, H2BC5, H4C13,
H4C2, HABP4, HACD2, HACE1, HADH, HARS2, HAS2, HAUS1, HAUS2, HAUS5, HAUS6, HCN1, HDAC9, HDGFL3, HDX, HEATR5A, HEATR6, HECTD2, HECW1, HECW2, HEG1, HELLS, HELQ, HELZ, HEPACAM,
HEPACAM2, HERC3, HERC4, HERC5, HERPUD1, HFE, HGF, HGSNAT, HHIP, HIBCH, HIF1AN, HIP1, HIPK3, HIVEP1, HIVEP3, HK2, HLA-DRA, HLA-E, HLF, HLTF, HMCES, HMCN1, HMG20A, HMGA1, HMGB1,
HMGCS1, HMGN3, HMGXB3, HMGXB4, HNRNPA0, HNRNPH2, HNRNPH3, HNRNPR, HNRNPUL1, HOMER1, HOOK1, HOXA11, HOXC8, HP, HP1BP3, HPS3, HPS5, HS2ST1, HS3ST1, HS6ST2, HSD17B11, HSD17B7, HSDL1, HSPA12A, HSPA13,
HSPA1A, HSPA1B, HSPA2, HSPA4, HSPA4L, HSPB7, HSPE1-MOB4, HSPH1, HTR1A, HTR1E, HTR1F, HTR2C, HTR3B, HTR5A, HTRA1, HTT, IAH1, IARS1, IARS2, ICA1, ICA1L, ICAM5, ICE1, ICE2, ID2,
ID4, IDE, IDH3G, IDS, IFI16, IFIT1, IFITM3, IFNAR1, IFNAR2-IL10RB, IFNLR1, IFT38, IFT46, IFT56, IFT57, IFT70A, IFT80, IFT81, IGFLR1, IGIP, IGSF10, IGSF3, IK, IKBKB, IL10RB, IL13RA1,
IL1RAP, IL1RAPL1, IL1RN, IL4R, IL6R, ILDR2, ILK, IMPA1, IMPACT, IMPDH1, ING1, ING2, ING3, INHBB, INIP, INO80, INO80D, INPP1, INPP4A, INPP5B, INSIG2, INSM1, INSR, INSYN2B, INTS12,
INTS2, INTS3, INTS8, IP6K2, IP6K3, IPCEF1, IPO5, IPO9, IQCB1, IQGAP1, IQGAP3, IRAK2, IRAK4, IRGQ, IRX5, ISL1, ISYNA1, ITFG1, ITGA8, ITGAV, ITGB1BP1, ITGB3, ITGB5, ITGB8, ITM2B,
ITM2C, ITPKB, ITPR2, ITPRIPL2, JADE1, JADE2, JADE3, JAG1, JAG2, JAKMIP2, JAKMIP3, JAZF1, JKAMP, JMJD6, JMY, JOSD1, JPH4, JPT2, JUND, KANSL1L, KANSL3, KARS1, KAT2B, KAT6A, KAT6B,
KATNAL1, KATNBL1, KATNIP, KBTBD11, KBTBD11-OT1, KBTBD7, KBTBD8, KCNA4, KCNAB3, KCNC2, KCNC3, KCND2, KCND3, KCNH1, KCNH7, KCNH8, KCNJ3, KCNJ6, KCNJ8, KCNK1, KCNK3, KCNMB4, KCNN3, KCNQ5, KCNRG,
KCNT2, KCNV1, KCTD12, KCTD15, KCTD16, KCTD6, KCTD7, KCTD8, KCTD9, KDELR1, KDM1A, KDM2B, KDM3A, KDM3B, KDM4C, KDM6A, KDM7A, KDR, KHDRBS2, KHNYN, KIAA0040, KIAA0319, KIAA0408, KIAA0513, KIAA0586,
KIAA0825, KIAA0930, KIAA1217, KIAA1549L, KIAA1671, KIAA2013, KICS2, KIF13A, KIF13B, KIF14, KIF15, KIF16B, KIF19, KIF1A, KIF20B, KIF21B, KIF22, KIF24, KIF26B, KIF2A, KIF3A, KIF3B, KIFBP, KIT, KLC2,
KLF11, KLF12, KLF15, KLHDC2, KLHDC3, KLHDC4, KLHDC9, KLHL1, KLHL12, KLHL13, KLHL2, KLHL24, KLHL4, KLHL42, KLHL5, KLHL7, KLHL8, KLHL9, KLLN, KMT2B, KMT5B, KNTC1, KRCC1, KRIT1, KRT222,
KSR1, KTN1, KXD1, LACC1, LACTB, LACTB2, LAMA2, LAMB2, LAMC1, LAMC2, LAMC3, LAMP1, LAMTOR3, LAMTOR5, LANCL2, LAPTM4B, LAPTM5, LARGE1, LARS1, LATS1, LCORL, LDAH, LDB2, LDB3, LDHA,
LDLRAD4, LDLRAP1, LEPR, LEPROT, LGALS3, LGALS4, LGALS8, LGMN, LHFPL2, LHFPL3, LHX2, LHX8, LIG4, LIMK1, LIN52, LIN7A, LINGO2, LIPA, LIPG, LMAN1, LMBR1, LMBRD1, LMBRD2, LMLN, LMO3,
LMO4, LMO7, LMTK2, LMTK3, LNPK, LNX1, LOC112694756, LOC128092250, LOC128706666, LONRF2, LOX, LPCAT1, LPCAT2, LPP, LPXN, LRBA, LRCH2, LRCH3, LRCH4, LRFN5, LRIG2, LRP1, LRP11, LRP1B, LRP4,
LRP8, LRPPRC, LRRC1, LRRC17, LRRC19, LRRC28, LRRC4, LRRC40, LRRC42, LRRC4C, LRRC55, LRRC7, LRRCC1, LRRK1, LRRK2, LRRN3, LRRTM2, LRRTM3, LSAMP, LSM11, LSM3, LSM8, LTA4H, LTBP1, LUC7L,
LUC7L3, LUZP1, LYPD3, LYPD5, LYPD6, LYRM7, LYSMD1, LYSMD3, LZIC, LZTFL1, LZTS2, MACC1, MACIR, MACO1, MACROH2A1, MAFF, MAGEE1, MAGI1, MAGI2, MAGI3, MAL, MALT1, MAMDC2, MAMLD1, MAN1A1,
MAN1B1, MAN2A1, MAN2B2, MANEA, MANSC1, MAOA, MAOB, MAP1A, MAP1B, MAP2, MAP2K1, MAP2K4, MAP2K6, MAP3K20, MAP3K3, MAP3K4, MAP4K3, MAP4K4, MAP4K5, MAP9, MAPK10, MAPK14, MAPK1IP1L, MAPK9, MAPKBP1,
MAPRE2, MAPT, MARCHF4, MARCHF7, MARCHF9, MARK1, MARK3, MAST2, MAST3, MAST4, MASTL, MAT1A, MATCAP2, MATN3, MATR3, MAX, MBD6, MBLAC2, MBNL3, MBOAT1, MBTD1, MBTPS1, MBTPS2, MCAT, MCCC1,
MCF2, MCF2L2, MCFD2, MCM6, MCM9, MCTP1, MCTP2, MCU, MDGA2, MDN1, ME2, MECOM, MED10, MED12, MED13L, MED14, MED15, MED22, MED23, MED26, MEF2C, MEIS1, MEIS2, MEMO1, MEST,
METAP1, METTL1, METTL16, METTL3, METTL8, METTL9, MFAP3L, MFSD11, MFSD2A, MFSD8, MGA, MGAT2, MGAT4C, MGAT5, MGME1, MGST3, MIA-RAB4B, MICAL1, MICAL3, MICOS10, MICU1, MICU2, MICU3, MID1, MID1IP1,
MIDEAS, MIMS1, MIMS2, MINPP1, MIOS, MIS18BP1, MKLN1, MKNK1, MKRN1, MLLT6, MMADHC, MMP16, MN1, MNT, MOAP1, MOB1A, MOB3A, MOB3B, MOB4, MOBP, MOCS3, MOG, MOGS, MON1A, MON2,
MORC3, MORN2, MOXD1, MPC1, MPDZ, MPI, MPPED1, MPV17L2, MRAS, MRI1, MRPL14, MRPL16, MRPL20, MRPL39, MRPL42, MRPL45, MRPS18C, MRPS2, MRPS25, MRPS9, MRS2, MRTFB, MSANTD2, MSANTD3-TMEFF1, MSANTD7,
MSH2, MSH6, MSI1, MSL1, MSRB3, MSS51, MTCH2, MTF1, MTF2, MTFR1L, MTHFD1, MTHFD1L, MTHFD2L, MTHFSD, MTIF2, MTMR1, MTMR10, MTMR14, MTMR3, MTO1, MTPN, MTRF1, MTSS1, MTURN, MTX2,
MVB12B, MXI1, MXRA5, MYB, MYBL1, MYBPC1, MYBPC3, MYEF2, MYH10, MYH11, MYH14, MYL6, MYL6B, MYLK, MYO15A, MYO1B, MYO6, MYO9A, MYO9B, MYOZ2, MYPN, MYRIP, MYT1L, MYZAP, NAA15,
NAA16, NAA25, NAA30, NAA35, NAAA, NAALAD2, NADK, NADK2, NADSYN1, NAF1, NAGPA, NALCN, NALF1, NAMPT, NAP1L3, NAP1L4, NARF, NAT10, NAV1, NBDY, NBEA, NBPF1, NCALD, NCAM1, NCAM2,
NCAN, NCAPG2, NCBP1, NCKIPSD, NCOA1, NCOA4, NCOA5, NCOR1, NCR3LG1, NCS1, NDC1, NDRG3, NDRG4, NDST3, NDUFA8, NDUFAF7, NDUFB6, NDUFS1, NECAB1, NECAP2, NECTIN3, NEDD4, NEFM, NEGR1, NEIL2,
NEK10, NELL1, NELL2, NEMF, NEMP1, NEMP2, NEO1, NETO2, NEURL1B, NEUROD6, NEUROG2, NEXN, NF1, NFASC, NFATC2, NFATC3, NFKB1, NGLY1, NHEJ1, NHLRC3, NHS, NIBAN1, NID1, NINL, NIPA1,
NIPA2, NIPAL3, NIPSNAP1, NIPSNAP3A, NISCH, NKAIN2, NKAIN4, NKAP, NKAPD1, NKIRAS1, NKRF, NKTR, NKX2-2, NLGN4X, NLK, NLN, NME3, NMT1, NNT, NOA1, NOAZFP, NOC2L, NOL10, NOL4L, NOL9,
NOM1, NOP9, NOTCH2NLC, NOVA1, NOVA2, NPAS2, NPC1, NPHP3, NPHP3-ACAD11, NPNT, NPTN, NPTX1, NR2C2, NR4A3, NR5A2, NR6A1, NRAP, NRCAM, NRDE2, NRG2, NRGN, NRP2, NRXN1, NRXN3, NSA2,
NSD1, NSD2, NSF, NSG1, NSUN4, NT5DC1, NT5DC3, NTAQ1, NTM, NTN4, NTPCR, NTRK2, NTRK3, NUAK1, NUBPL, NUCB2, NUDCD2, NUDT12, NUDT14, NUDT19, NUMA1, NUMBL, NUP107, NUP133, NUP160,
NUP205, NUP214, NUP37, NUP43, NUP85, NUP88, NUP93, NYAP2, OAS2, OAT, OBSCN, ODR4, OGFRL1, OLA1, OLFM2, OLFM3, OLIG2, ONECUT2, OPCML, OPHN1, OPRK1, ORC3, ORC5, ORMDL1, OSBP2,
OSBPL10, OSBPL1A, OSBPL6, OSER1, OSGEP, OSGIN2, OSTM1, OTOGL, OTUD1, OTUD7B, OTULIN, OXSR1, P2RY1, P2RY12, P3H2, P4HA1, PABPC3, PABPC4, PABPC4L, PACC1, PACS1, PADI2, PAF1, PAFAH2, PAIP2,
PAK1, PAK2, PAK5, PALLD, PALS2, PAM, PAN3, PANK1, PAPOLG, PAPSS2, PAQR5, PAQR7, PAQR8, PARD3, PARD6B, PARL, PARP8, PARVA, PATJ, PATL1, PAX9, PAXBP1, PBDC1, PC, PCCA,
PCDH1, PCDH11X, PCDH19, PCDH7, PCDH9, PCDHA1, PCDHA10, PCDHA11, PCDHA12, PCDHA13, PCDHA2, PCDHA3, PCDHA4, PCDHA5, PCDHA6, PCDHA7, PCDHA8, PCDHA9, PCDHAC1, PCDHAC2, PCDHB12, PCDHB13, PCDHB9, PCDHGA1, PCDHGA10,
PCDHGA11, PCDHGA12, PCDHGA2, PCDHGA3, PCDHGA4, PCDHGA5, PCDHGA6, PCDHGA7, PCDHGA8, PCDHGA9, PCDHGB1, PCDHGB2, PCDHGB3, PCDHGB4, PCDHGB5, PCDHGB6, PCDHGB7, PCDHGC3, PCDHGC4, PCDHGC5, PCGF2, PCLO, PCMTD1, PCNP, PCNX1,
PCNX3, PCNX4, PCOLCE2, PCSK1, PCSK2, PCYT1B, PDCD2L, PDCD6, PDCD6IP, PDE10A, PDE1A, PDE3A, PDE5A, PDE7B, PDE8A, PDE8B, PDF, PDGFRA, PDK1, PDK2, PDK3, PDK4, PDLIM1, PDLIM4, PDPR,
PDS5A, PDSS1, PDXDC1, PDZD2, PDZRN3, PEA15, PEAR1, PEBP1, PEG10, PELI2, PELI3, PER2, PER3, PERM1, PERP, PEX13, PEX3, PEX5L, PFKM, PGAP1, PGAP4, PGBD1, PGBD2, PGBD5, PGD,
PGGT1B, PGM2, PGM2L1, PGP, PGPEP1, PGRMC1, PGRMC2, PHAF1, PHF1, PHF20, PHF3, PHF6, PHGDH, PHKB, PHLDA1, PHLDB2, PHLPP2, PI15, PI4K2B, PI4KA, PI4KB, PIEZO1, PIGO, PIGT, PIGU,
PIGX, PIK3C3, PIK3CA, PIK3R1, PIK3R2, PIM1, PIN1, PIP4K2B, PIP4P1, PIR, PITPNA, PITPNM2, PITPNM3, PITRM1, PKD2, PKIA, PKN2, PKNOX1, PLA2R1, PLAA, PLAAT3, PLAU, PLBD2, PLCB1, PLCB4,
PLCD1, PLCXD3, PLD1, PLD5, PLEKHA1, PLEKHA2, PLEKHA5, PLEKHF2, PLEKHG1, PLEKHG3, PLEKHH1, PLEKHM2, PLK3, PLN, PLOD2, PLP1, PLPP1, PLPP2, PLPP6, PLPPR2, PLPPR4, PLS1, PLS3, PLSCR1, PLXDC1,
PLXDC2, PLXNA1, PLXNA2, PLXNA4, PLXNB2, PLXNC1, PLXND1, PM20D2, PMEPA1, PMP22, PMPCA, PMS1, PMVK, PNMA2, PNMA8A, PNPT1, POC1B, POC1B-GALNT4, POFUT3, POGLUT1, POGZ, POLA2, POLE2, POLG, POLG2,
POLH, POLK, POLR1B, POLR2M, POLR3A, POLR3C, POLR3E, POLR3F, POLR3G, POMK, POP1, POR, POSTN, POU3F2, POU3F3, PPARA, PPARG, PPAT, PPFIA1, PPFIA2, PPFIA3, PPFIBP1, PPHLN1, PPIL6, PPIP5K1,
PPIP5K2, PPM1D, PPM1E, PPM1H, PPM1L, PPP1CB, PPP1R11, PPP1R14C, PPP1R9A, PPP1R9B, PPP2CA, PPP2R2B, PPP2R2D, PPP2R3A, PPP2R5A, PPP2R5D, PPP2R5E, PPP4R1, PPP4R4, PPWD1, PRC1, PRDM10, PRDM15, PRDM16, PRDM4,
PRDM5, PRDM8, PRDX6, PRELID1, PREX1, PREX2, PRG4, PRICKLE1, PRICKLE2, PRIMPOL, PRKAG2, PRKAR2B, PRKCA, PRKCB, PRKCD, PRKCE, PRKCI, PRKG1, PRKRA, PRLR, PRMT2, PRMT3, PRMT8, PRNP, PROKR2,
PROSER3, PRPS1, PRR11, PRR12, PRR18, PRRC1, PRRC2B, PRRG3, PRRG4, PRRT2, PRRX1, PRSS12, PRUNE2, PRXL2A, PRXL2C, PSD3, PSENEN, PSIP1, PSMA1, PSMA4, PSMA5, PSMB4, PSMC2, PSMD1, PSMD10,
PSMD14, PSME3IP1, PSMG1, PTAFR, PTCD3, PTCH1, PTCHD1, PTCHD4, PTDSS1, PTGER3, PTGER4, PTGES3, PTGR2, PTGS2, PTK2B, PTK7, PTP4A2, PTPDC1, PTPMT1, PTPN1, PTPN11, PTPN12, PTPN13, PTPN14, PTPN20,
PTPN21, PTPN3, PTPN4, PTPRA, PTPRB, PTPRD, PTPRE, PTPRM, PTPRN, PTPRN2, PTPRO, PTPRR, PTPRT, PTPRZ1, PTTG1IP, PUM1, PURG, PUS7L, PWP1, PWWP2A, PWWP3B, PXDN, PXK, PXMP4, PYGB,
PYGO1, PYGO2, QTMAN, R3HDM2, RAB11FIP1, RAB11FIP2, RAB11FIP3, RAB11FIP4, RAB22A, RAB28, RAB2B, RAB30, RAB31, RAB32, RAB3C, RAB3GAP1, RAB3GAP2, RAB3IP, RAB40B, RAB4A, RAB4B, RAB4B-EGLN2, RAB6B, RAB6C, RAB9B,
RABGGTB, RAC1, RACGAP1, RAD1, RAD17, RAD23A, RAD50, RAD51, RAD51D, RAD54B, RAD54L, RAE1, RAI1, RAI14, RALA, RALBP1, RALGAPA1, RALGAPA2, RALGAPB, RALGPS1, RANBP10, RANBP6, RANBP9, RAP1A, RAP1B,
RAP1GDS1, RAP2A, RAP2C, RAPGEF1, RAPGEF4, RAPGEF5, RAPGEF6, RAPGEFL1, RASA3, RASAL2, RASD1, RASD2, RASEF, RASGEF1A, RASGRF2, RASL11B, RASSF1, RASSF2, RASSF4, RASSF8, RAVER2, RB1, RBBP5, RBBP6, RBBP7,
RBM17, RBM25, RBM27, RBM41, RBM4B, RBMXL1, RCAN1, RCAN2, RCBTB2, RCC2, RCHY1, RCL1, RDH10, RECK, RECQL, REEP1, RELN, REP15, REPS1, REPS2, RESF1, RET, RETREG3, RFC1, RFC5,
RFTN2, RFX1, RFX3, RFX6, RFXAP, RGCC, RGL1, RGL2, RGPD2, RGPD8, RGS17, RGS2, RGS3, RGS4, RGS5, RHBDL3, RHOBTB1, RHOT1, RIC3, RICTOR, RIF1, RIMS1, RIMS2, RIOK2, RIOK3
